Disease: myelodysplastic syndrome
Species: Mus musculus
Database: Rat Genome Database disease ontology annotations
Description: A bone marrow cancer that is characterized by under production of white blood cells, red blood cells and platelets.
Identifier: DOID:0050908
Synonyms: dysmyelopoietic syndrome; dysmyelopoietic syndromes; hematopoetic myelodysplasia; hematopoetic myelodysplasias; MDS; myelodysplastic syndromes
Parent terms: is a syndrome; is a bone marrow cancer
Child terms with annotated genes: paroxysmal nocturnal hemoglobinuria (7); AMED syndrome (1); alpha-thalassemia myelodysplasia syndrome (1); Refractory Anemia (32); Bone Marrow Failure Syndrome 1 (1); Primary Lymphedema with Myelodysplasia (2); Monosomy 7 Myelodysplasia and Leukemia Syndrome (1)
Evidence codes: IAGP association of genotype and phenotype; IMP mutant phenotype; ISO sequence orthology

Genes annotated directly (76):
- Rap1gap (Rap1 GTPase-activating protein): ISO PMID:18551404
- Plcb1 (phospholipase C, beta 1): ISO from CTD PMID:19805378 | severity, ISO PMID:16820933 | treatment, ISO PMID:21109771
- Ezh2 (enhancer of zeste 2 polycomb repressive complex 2 subunit): ISO from CTD PMID:20601954 | severity, ISO PMID:21125401; ISO PMID:22869879
- Tert (telomerase reverse transcriptase): ISO PMID:24844605; ISO from ClinVar PMID:25741868 | severity, ISO PMID:19270495
- Acsl6 (acyl-CoA synthetase long-chain family member 6): ISO from ClinVar
- Gfi1 (growth factor independent 1 transcription repressor): ISO PMID:18371060
- Idh1 (isocitrate dehydrogenase 1 (NADP+), soluble): disease progression, ISO PMID:24936872
- Xrcc1 (X-ray repair complementing 1): ISO PMID:26482462
- Ikzf1 (IKAROS family zinc finger 1): ISO from ClinVar PMID:28492532
- Hdac1 (histone deacetylase 1): ISO from CTD PMID:28963909
- Idh2 (isocitrate dehydrogenase 2 (NADP+), mitochondrial): ISO from ClinVar PMID:20171147
- Lyl1 (lymphoblastomic leukemia 1): ISO from CTD PMID:16094422
- Sf3b1 (splicing factor 3b, subunit 1): IAGP from MouseDO; ISO from CTD; ISO from OMIM; 1 more
- Nras (Nras proto-oncogene, GTPase): ISO from ClinVar PMID:17332249 | disease progression, ISO PMID:23708912
- Myc (Myc proto-oncogene, bHLH transcription factor): ISO from CTD PMID:10914558
- Gstp1 (glutathione S-transferase, pi 1): susceptibility, ISO PMID:23278642
- Sphk1 (sphingosine kinase 1): ISO from CTD PMID:18283525
- Ctnna1 (catenin alpha 1): ISO from CTD PMID:17330099
- Ercc2 (excision repair cross-complementing rodent repair deficiency, complementation group 2): ISO PMID:25154760 | disease progression, ISO PMID:26482462
- mt-Tl1 (tRNA leucine 1, mitochondrial): ISO from ClinVar PMID:15870203
- Nbeal2 (neurobeachin-like 2): ISO from ClinVar PMID:21765411
- Flt3 (FMS-like tyrosine kinase 3): ISO from ClinVar PMID:22417203
- Stag2 (STAG2 cohesin complex component): ISO from CTD PMID:27992414
- Smpd3 (sphingomyelin phosphodiesterase 3, neutral): ISO from CTD PMID:18283525
- Tnf (tumor necrosis factor): ISO PMID:10697556 | disease progression, ISO PMID:15888251
- Kmt2e (lysine (K)-specific methyltransferase 2E): IMP PMID:18952892
- U2af1 (U2 small nuclear ribonucleoprotein auxiliary factor (U2AF) 1): ISO from CTD PMID:22158538
- Zrsr2 (zinc finger (CCCH type), RNA binding motif and serine/arginine rich 2): ISO PMID:22343920; ISO PMID:25586593; ISO from CTD PMID:27992414; 2 more
- Kras (Kras proto-oncogene, GTPase): ISO from CTD PMID:27992414
- Fas (Fas cell surface death receptor): ISO PMID:15686130; ISO PMID:9557605
- Zfpm2 (zinc finger protein, multitype 2): ISO PMID:15705784
- Cflar (CASP8 and FADD-like apoptosis regulator): ISO PMID:14562111; ISO from CTD PMID:16105982
- Fcgr4 (Fc receptor, IgG, low affinity IV): ISO PMID:24264604
- Epo (erythropoietin): ISO from CTD PMID:12670338
- Gstt1 (glutathione S-transferase, theta 1): ISO PMID:8569364 | disease progression, ISO PMID:23859717
- Hfe (homeostatic iron regulator): ISO PMID:12624489; ISO from CTD PMID:17001480
- Csf3r (colony stimulating factor 3 receptor): ISO PMID:12670333 | disease progression, ISO PMID:15644419
- Gata1 (GATA binding protein 1): IAGP from MouseDO; IMP PMID:15572684; ISO from CTD PMID:28963909 | disease progression, ISO PMID:17570514 | severity, ISO PMID:12145700
- Mtrr (5-methyltetrahydrofolate-homocysteine methyltransferase reductase): susceptibility, ISO PMID:18774170
- Ankrd26 (ankyrin repeat domain 26): ISO from ClinVar PMID:21211618
- Trp53 (transformation related protein 53): ISO from CTD PMID:27992414 | disease progression, ISO PMID:24836762; ISO PMID:25412846 | treatment, ISO PMID:24043769; ISO PMID:25573287
- Dnmt3a (DNA methyltransferase 3A): ISO from CTD PMID:32431489 | disease progression, ISO PMID:21415852; ISO PMID:22066015
- Arpc1b (actin related protein 2/3 complex, subunit 1B): treatment, ISO PMID:22608605
- Dlk1 (delta like non-canonical Notch ligand 1): ISO from CTD PMID:18575777
- Fasl (Fas ligand): ISO PMID:15686130; ISO PMID:9557605
- Runx1 (runt related transcription factor 1): ISO from ClinVar PMID:18723428; ISO from CTD PMID:27992414 | disease progression, ISO PMID:17910630
- Tlr2 (toll-like receptor 2): ISO from CTD PMID:28963909
- Srsf2 (serine and arginine-rich splicing factor 2): IAGP from MouseDO; ISO PMID:23280334
- Asxl1 (ASXL transcriptional regulator 1): IAGP from MouseDO; ISO from OMIM; ISO from ClinVar PMID:16199547; 3 more | disease progression, ISO PMID:21576631 | treatment, ISO PMID:24045501
- Prf1 (perforin 1 (pore forming protein)): ISO from ClinVar PMID:25741868
- Il1b (interleukin 1 beta): ISO PMID:10697556
- Pmepa1 (prostate transmembrane protein, androgen induced 1): ISO from CTD PMID:32215045
- Cdkn2a (cyclin dependent kinase inhibitor 2A): severity, ISO PMID:20658957
- Ddx42 (DEAD box helicase 42): ISO PMID:16211284
- Pramex1 (PRAME like, X-linked 1): ISO PMID:24763007
- Dnmt1 (DNA methyltransferase 1): ISO from CTD PMID:32431489
- Tet2 (tet methylcytosine dioxygenase 2): ISO from OMIM; ISO from CTD PMID:19483684; ISO PMID:20693430 | severity, ISO PMID:23099237
- Cd40 (CD40 antigen): ISO PMID:17805323
- Ddx41 (DEAD box helicase 41): ISO from ClinVar PMID:25741868
- Bmi1 (Bmi1 proto-oncogene, polycomb ring finger): ISO from CTD PMID:24571310
- Bcl2l10 (Bcl2-like 10): susceptibility, ISO PMID:24047476 | treatment, ISO PMID:21760590
- Atrx (ATRX, chromatin remodeler): ISO from CTD PMID:19157545
- Itgb3 (integrin beta 3): ISO PMID:16121636
- Etv6 (ets variant 6): ISO PMID:18476590; ISO PMID:9171997
- Gstm1 (glutathione S-transferase, mu 1): susceptibility, ISO PMID:16620556 | treatment, ISO PMID:15595630
- Mefv (Mediterranean fever): susceptibility, ISO PMID:22351163
- Cdkn1b (cyclin dependent kinase inhibitor 1B): ISO PMID:9171997
- Dapk1 (death associated protein kinase 1): ISO from CTD PMID:19874806
- Dnmt3b (DNA methyltransferase 3B): ISO from CTD PMID:32431489
- Srsf11 (serine and arginine-rich splicing factor 11): ISO PMID:24244432
- Lgr6 (leucine-rich repeat-containing G protein-coupled receptor 6): ISO from CTD PMID:32215045
- Slc22a5 (solute carrier family 22 (organic cation transporter), member 5): ISO PMID:12802501
- Lpin2 (lipin 2): ISO from ClinVar PMID:17576681
- Gata2 (GATA binding protein 2): ISO from ClinVar PMID:20040766; ISO from CTD PMID:21892158 | severity, ISO PMID:12145700 | susceptibility, ISO from OMIM
- Gnb1 (guanine nucleotide binding protein (G protein), beta 1): ISO from CTD; ISO from OMIM
- Cdkn2b (cyclin dependent kinase inhibitor 2B): ISO from CTD PMID:17294728; ISO PMID:20658957 | disease progression, ISO PMID:23683424 | treatment, ISO PMID:17611569

Genes annotated directly: IAGP from MouseDO (9):
Atg7, Bap1, Crebbp, Egr1, Macroh2a1, Mybl2, Npm1, Polg, Samd9l

Shown not to apply (5):
- Trp53 : no association, ISO PMID:22668018
- Gstt1 : no association, ISO PMID:9164324
- Xrcc1 : no association, ISO PMID:26482462
- Nqo1 (NAD(P)H dehydrogenase, quinone 1): no association, ISO PMID:23643325
- Mdm2 (MDM2 proto-oncogene): no association, ISO PMID:22668018

Further genes annotated to more specific terms (36):
- Txnrd3 (thioredoxin reductase 3)
- Tbxas1 (thromboxane A synthase 1, platelet)
- mt-Atp6 (ATP synthase 6, mitochondrial)
- Lars2 (leucyl-tRNA synthetase, mitochondrial)
- mt-Co1 (cytochrome c oxidase I, mitochondrial)
- Slc25a38 (solute carrier family 25, member 38)
- Trnt1 (tRNA nucleotidyl transferase, CCA-adding, 1)
- C3 (complement component 3)
- Adh5 (alcohol dehydrogenase 5 (class III), chi polypeptide)
- Pigt (phosphatidylinositol glycan anchor biosynthesis, class T)
- Cfb (complement factor B)
- Hc (hemolytic complement)
- Flt3l (FMS-like tyrosine kinase 3 ligand)
- Sod2 (superoxide dismutase 2, mitochondrial)
- Abcb7 (ATP-binding cassette, sub-family B member 7)
- Alas2 (aminolevulinic acid synthase 2, erythroid)
- H2-Ab1 (histocompatibility 2, class II antigen A, beta 1)
- Piga (phosphatidylinositol glycan anchor biosynthesis, class A)
- Tcn2 (transcobalamin 2)
- Alad (aminolevulinate, delta-, dehydratase)
- Pus1 (pseudouridine synthase 1)
- Cxcr4 (C-X-C motif chemokine receptor 4)
- Hspa9 (heat shock protein family A (Hsp70) member 9)
- H2-Aa (histocompatibility 2, class II antigen A, alpha)
- Yars2 (tyrosyl-tRNA synthetase 2 (mitochondrial))
- Tfrc (transferrin receptor)
- Glrx5 (glutaredoxin 5)
- Slc11a2 (solute carrier family 11 (proton-coupled divalent metal ion transporters), member 2)
- Ybx1 (Y box protein 1)
- Gdf15 (growth differentiation factor 15)
- Calr (calreticulin)
- Slc19a2 (solute carrier family 19 (thiamine transporter), member 2)
- Arsa (arylsulfatase A)
- Hscb (HscB iron-sulfur cluster co-chaperone)
- Birc5 (baculoviral IAP repeat-containing 5)
- Srp72 (signal recognition particle 72)
